Organism: Homo sapiens
Source: Harmonizome dataset GeneSigDB Published Gene Signatures
Set type: PubMedID
Association: gene-PubMedID associations by PubMedID of publication reporting gene signature
Measurement: association by data aggregation

Genes (7):
RBX1, H3-3A, ID2, CSE1L, PLIN2, RPS29, CD9

Gene list: 12098359-Table2
Study: PMID:12098359
Link: http://genesigdb.org/genesigdb/signaturedetail.jsp?signatureId=12098359-Table2
